Organism: Homo sapiens
Source: Harmonizome dataset GO Cellular Component Annotations 2023
Set type: cellular component
Association: gene-cellular component associations from curated gene annotations
Measurement: association by literature curation

Genes (17):
ADAM8 BAIAP3 CHGA CRHBP KIF1A MYRIP NPY PDYN SLC6A2 SLC6A9 SPX SYT1 SYT2 SYT4 SYT5 SYT8 SYT9

Gene list: dense core granule
Electron-dense organelle with a granular internal matrix; contains proteins destined to be secreted. (Gene Ontology, GO_0031045)
Link: http://amigo.geneontology.org/amigo/term/GO:0031045
